# MP:0008974 proportional dwarf

Organism: Mus musculus
Source: Enrichr library MGI Mammalian Phenotype 2017
Set type: genes associated with a phenotype

Genes (20):
- Irs1 (insulin receptor substrate 1)
- Pappa (pregnancy-associated plasma protein A)
- Shisa2 (shisa family member 2)
- Xrcc6 (X-ray repair cross complementing 6)
- Prop1 (paired like homeodomain factor 1)
- Tpo (thyroid peroxidase)
- Sh2b1 (SH2B adaptor protein 1)
- Wdr62 (WD repeat domain 62)
- Tshr (thyroid stimulating hormone receptor)
- Csgalnact1 (chondroitin sulfate N-acetylgalactosaminyltransferase 1)
- Cga (glycoprotein hormones, alpha subunit)
- Igf1 (insulin-like growth factor 1)
- Hmga2 (high mobility group AT-hook 2)
- Xrcc5 (X-ray repair complementing 5)
- Ghr (growth hormone receptor)
- Ghrhr (growth hormone releasing hormone receptor)
- Pou1f1 (POU domain, class 1, transcription factor 1)
- Sh3pxd2b (SH3 and PX domains 2B)
- Atr (ataxia telangiectasia and Rad3 related)
- Nek1 (NIMA (never in mitosis gene a)-related expressed kinase 1)
